# prolonged PQ interval

Organism: Mus musculus
Source: Mouse Genome Informatics, Mammalian Phenotype annotations of single-gene genotypes

increase in the length of time between the beginning of atrial depolarization and the end of atrial repolarization (or recovery), measured by the interval from the beginning of the P wave to the end of the Q wave

Genes whose perturbation gives this phenotype (10):
- Cacna1g (calcium channel, voltage-dependent, T type, alpha 1G subunit): Cacna1g<tm1Hssh>/Cacna1g<tm1Hssh> PMID:16690884
- Cap2 (cyclase associated actin cytoskeleton regulatory protein 2): Cap2<tm1e(EUCOMM)Wtsi>/Cap2<tm1e(EUCOMM)Wtsi> PMID:22945801
- Gja5 (gap junction protein, alpha 5): Gja5<tm1Kwi>/Gja5<tm1Kwi> PMID:9501070
- Hyls1 (HYLS1, centriolar and ciliogenesis associated): Hyls1<em1(IMPC)Tcp>/Hyls1<+>
- Kctd19 (potassium channel tetramerisation domain containing 19): Kctd19<em1(IMPC)J>/Kctd19<em1(IMPC)J>
- Nkx2-5 (NK2 homeobox 5): Nkx2-5<tm2.1Mwc>/Nkx2-5<+> PMID:28352650; Nkx2-5<tm3.1Mwc>/Nkx2-5<+> PMID:28352650
- Rex1bd (required for excision 1-B domain containing): Rex1bd<em1(IMPC)J>/Rex1bd<em1(IMPC)J>
- Scarb1 (scavenger receptor class B, member 1): Scarb1<tm1b(EUCOMM)Wtsi>/Scarb1<+>
- Scn5a (sodium channel, voltage-gated, type V, alpha): Scn5a<tm1Care>/Scn5a<+> PMID:17145985
- Tbx5 (T-box 5): Tbx5<tm1.1Jse>/Tbx5<+> PMID:15289437; Tbx5<tm1Jse>/Tbx5<+> PMID:16870172

Identifier: MP:0011953
Parent terms: is a abnormal PQ interval
